Organism: Homo sapiens
Source: ChEA3 tissue library, ovary
Content: genes co-expressed with the factor in samples of this tissue

Co-expressed genes (300):
ZNF542P, OR13Z1P, SLC25A36P1, CTD-2561J22.3, PTGES3P1, AC002519.6, RP11-549B18.3, ARHGAP42P2, AC115617.2, ZNF569, UBE2V2P3, OR8K4P, POU4F1, SDHCP4, Z95114.7, AC098824.6, CDK2AP2P2, PA2G4P2, RP11-340I6.5, RP11-43P8.2, UGT1A2P, AC098817.5, SUPT20HL2, HMGB3P2, HSPA8P4,
VDAC2P1, RP5-1059H15.1, CTD-2207L17.1, SPATA17, ZNF540, LGALS9DP, HNRNPA3P10, AC017035.2, AC018865.5, GUCY2GP, OR7E41P, AZGP1P2, XXBAC-B476C20.11, RP11-1365D11.1, LRRC37A14P, CCNG1P1, GOLGA6L10, TPM3P2, DNM1L, ADAM24P, ZNF729, RP11-235D19.4, ZNF511, RP11-1267H10.2, PTMAP5,
FBXW11P1, RPLP1P13, OR52L1, KY, RP11-472F14.4, SNX19P2, AC007325.1, RP11-10F11.3, RP11-548K12.2, KRR1P1, CPSF4L, HNRNPA1P66, AC096664.2, GKAP1, AL135787.1, KARS1P1, VN1R84P, CTD-2651B20.4, AGPS, KRT18P8, SYT16, NANOGP4, RP11-39C10.1, DPF3, CTD-2287O16.3,
RP11-576C12.1, CH17-78J1.1, BCL2L10, WDSUB1, ZNF699, ZCCHC4, LGALSL, RPL21P5, ZIK1, MFAP3L, MCU, RP11-206F17.2, FCHSD1, RPL6P30, ZNF879, GNG12, TCF24, CEP78, BP-21201H5.1, RPL23AP3, CHORDC2P, DUX4L35, IL18RAP, RP11-21I4.3, CTC-352P4.1,
AC092881.1, MELK, BLMH, RP11-295P22.2, GTF2H1, NEK1, C19orf18, RP11-447G11.1, SLC31A1P1, VCP, SPAG16, RP11-15H20.8, H1-6, NAT1, CD300C, CCT8P1, GALNT1, RSL24D1P1, AP3S1, ADAM20, DHRS2, YRDCP2, CTD-2666L21.1, ERBB2, SMPDL3A,
OR52Q1P, ZKSCAN8P2, AC007229.3, RP11-119H12.1, NTF6B, RP11-570J4.1, CTNNA1, TTC36, GLDCP1, YRDCP1, STK24, CCDC68, ABCA11P, SH3GL3, CTD-2285G11.1, PPP1R27, ZSCAN29, SMUG1P1, RP5-874C20.7, BLTP3B, SLC7A11, RP5-1099C19.2, SLC38A11, FGF2, RP11-420K14.2,
ZNF528, VN1R87P, OR13Z3P, CDR2, CBFB, RGN, HINT1, GYG1P2, MTCO3P40, NIF3L1, GBA3, EXOC2, KIF18BP1, CTD-3018O17.5, RP4-595K12.2, RARS1P1, ZDBF2, ZFP28, CAPRIN2, RAD23BP1, KPRP, BNIP3P26, VN1R85P, RHOT1, GNAI3,
ZFP91, ZNF880, ZNF730, SNAPC1, GLT8D1, RP11-1021O19.2, CYP4F27P, PPP1R1AP2, ADNP2, RP5-860F19.8, HINT1P1, ZNF354C, AL022345.7, RP11-506H20.2, MTATP8P2, CDCA2, RP11-690D19.4, AC006946.12, RP11-515C16.1, RP11-27I1.4, YARS2, AGGF1, RP11-697E23.1, OR13Z2P, DDX28,
IGKV1-8, IGKV1-13, EIF5, PGBD1, SNHG28, INSYN2B, BEND6, NAE1, LIPT1, AL590762.7, VPS35, AC005795.1, SNX6P1, ZNF45, CTD-3018O17.6, PNMA1, DEPDC7, ZNF726, KPNB1, CT45A2, RP11-857B24.2, ZNF300, PTGIR, RP11-718B12.1, RP11-495P10.10,
H2BC14, RP11-667M19.9, PIGW, GCKR, RRN3, CTD-2370N5.3, RP11-401N16.2, RPS3P2, ZNF229, CAV1, RHBDL3, ACTG1, ZNF137P, SMARCE1, ATMIN, WNT3, SC5D, ZNF606, ICMT, ZNF816, RP1-186E20.1, CCDC91, ATP5PBP5, SET, SPIN1,
MTATP6P31, CTC-479C5.11, CEP85L, PDLIM1P4, MIEN1, HCFC2, DPEP2, CIBAR1P2, TUBBP10, RP11-1217F2.22, RP11-588H23.5, RWDD4, RP11-420K14.3, ANO6, ZNF84, TUBAL3, MEIS3P1, MASP1, ZNF140, NRG1, RP4-756H11.5, KIF13A, RP11-337C18.4, RP11-775A1.2, RIOX1,
OR7G3, TRAPPC10, CLTC, AF196972.3, TTBK2, SPANXC, RP11-51L5.7, RBBP9, ZNF204P, ATG12, XXBAC-BPG170G13.31, TLCD4-RWDD3, FAR1, SLK, PAGE2B, ARHGEF12, PAXBP1, MBL1P, MTRF1L, RP11-420K14.1, AP001342.1, TRDMT1, CEP20, RGS13, UBTD2

Transcription factor: ZNF582 (zinc finger protein 582)
